Gene set: mortality/aging (part 2 of 2)
Species: Mus musculus (genes given as human orthologs)
Database: Harmonizome dataset MPO Gene-Phenotype Associations
Link: http://www.informatics.jax.org/searches/Phat.cgi?id=MP:0010768
Set type: phenotype
Association: gene-phenotype associations from phenotyping studies of knockout mice
Measurement: association by various assays depending on phenotype

Genes, continued:
LZTR1, M6PR, MAB21L2, MACF1, MAD1L1, MAD2L1, MAD2L2, MADD, MAEA, MAF, MAFB, MAFG, MAGEL2, MAGI2, MAGOH, MAML1, MAN1A2, MAN2A1, MAP1B, MAP1LC3B, MAP2K1, MAP2K3, MAP2K4, MAP2K5, MAP2K7,
MAP3K1, MAP3K11, MAP3K12, MAP3K14, MAP3K3, MAP3K4, MAP3K7, MAP3K8, MAP4K4, MAP6, MAPK1, MAPK14, MAPK3, MAPK6, MAPK7, MAPK8IP1, MAPK8IP3, MAPK9, MAPKAP1, MAPKAPK2, MAPKAPK5, MARCHF5, MARCKS, MARCKSL1, MARCO,
MARK2, MARK3, MASP1, MASTL, MAVS, MAX, MB, MBD3, MBD4, MBD5, MBOAT4, MBOAT7, MBP, MBTD1, MBTPS1, MC2R, MCL1, MCM10, MCM2, MCM3, MCM3AP, MCM4, MCM5, MCM6, MCM7,
MCM9, MCOLN1, MCOLN3, MCPH1, MDC1, MDFI, MDH1, MDM2, MDM4, MDN1, MECOM, MECP2, MECR, MED1, MED12, MED21, MED22, MED23, MED24, MED30, MED31, MEF2A, MEF2C, MEFV, MEG3,
MEGF8, MEIS1, MEN1, MEOX2, MEP1B, MERTK, MESP1, MESP2, MEST, MET, METAP2, MEX3C, MFN1, MFN2, MFSD2A, MGAT1, MGAT2, MGMT, MGP, MGRN1, MIA3, MIB1, MIR128-2, MIR144, MIR205,
MIR451A, MIR9-2, MIS18A, MITF, MIXL1, MKKS, MKS1, MLH1, MLLT1, MLLT3, MLPH, MLST8, MLXIPL, MMP14, MMP7, MMP9, MMUT, MN1, MNAT1, MNS1, MNT, MNX1, MOCS1, MORC3, MORF4L1,
MOSPD3, MPI, MPO, MPV17, MPZ, MRC1, MRE11, MRTFA, MRTFB, MSGN1, MSH2, MSH6, MSI1, MSI2, MSMO1, MSR1, MSRA, MST1R, MSX1, MTA2, MTAP, MTBP, MTCH2, MTERF3, MTERF4,
MTF1, MTF2, MTFMT, MTHFD1, MTHFD1L, MTHFD2, MTHFR, MTHFS, MTM1, MTMR2, MTOR, MTR, MTRF1L, MTSS1, MTTP, MTUS1, MUC2, MUC5B, MUS81, MUSK, MX1, MXI1, MYB, MYBBP1A, MYBL2,
MYC, MYCBP2, MYCL, MYCN, MYD88, MYF5, MYF6, MYH10, MYH11, MYH6, MYH9, MYL1, MYL11, MYL2, MYL7, MYLK3, MYMK, MYO18B, MYO1E, MYO5A, MYOCD, MYOG, MYSM1, MYT1, MZF1,
NABP2, NACA, NACC1, NAGLU, NAGS, NALCN, NAMPT, NANOG, NAPA, NAPB, NASP, NAT10, NBEA, NBN, NCALD, NCAM1, NCAPG2, NCAPH, NCAPH2, NCDN, NCF1, NCF4, NCKAP1, NCOA3, NCOA6,
NCOR1, NCOR2, NCR1, NCSTN, NDEL1, NDFIP1, NDN, NDRG1, NDRG3, NDST1, NDUFA13, NDUFA5, NDUFAF7, NDUFB8, NDUFS3, NDUFS4, NDUFS6, NDUFV2, NEB, NEDD4, NEDD4L, NEK1, NEK7, NEK8, NEK9,
NELFB, NELL1, NEO1, NES, NEU1, NEUROD1, NEUROD2, NEUROD4, NEUROG1, NEUROG2, NEUROG3, NF1, NF2, NFASC, NFAT5, NFATC1, NFATC3, NFE2, NFE2L1, NFE2L2, NFIA, NFIB, NFIC, NFIX, NFKB1,
NFKB2, NFKBIA, NFKBIB, NFKBIZ, NFYA, NGF, NGFR, NGRN, NHERF1, NHLH1, NHLH2, NHP2, NINJ1, NIP7, NIPBL, NKX1-1, NKX2-1, NKX2-2, NKX2-3, NKX2-5, NKX3-2, NKX6-1, NLE1, NLK, NLRP3,
NLRP6, NME1, NMNAT1, NMNAT2, NMT1, NOA1, NOC3L, NOD2, NODAL, NOG, NOS1, NOS2, NOS3, NOTCH1, NOTCH2, NOTCH3, NOTO, NOVA1, NOVA2, NPAS3, NPAS4, NPC1, NPC2, NPEPPS, NPHP3,
NPHS1, NPHS2, NPLOC4, NPM1, NPPC, NPR1, NPR2, NPR3, NPRL3, NPY1R, NPY2R, NR1D1, NR1D2, NR1H2, NR1H3, NR1H4, NR2C2, NR2F1, NR2F2, NR3C1, NR3C2, NR4A2, NR4A3, NR5A1, NR5A2,
NR6A1, NRAS, NRBP1, NRDC, NRDE2, NRF1, NRG1, NRG2, NRK, NRP1, NRP2, NRXN2, NRXN3, NSD1, NSD2, NSDHL, NSRP1, NTAN1, NTF3, NTN1, NTRK1, NTRK2, NTRK3, NUAK1, NUAK2,
NUBP1, NUMA1, NUMB, NUP133, NUP155, NUP214, NUP50, NUP62, NUP85, NUP98, NUSAP1, NXF2, NXN, OASL, OAT, OCA2, ODAD2, ODC1, ODF2, OED, OGDH, OLIG2, OLIG3, ONECUT1, OPA1,
OPA3, OPHN1, OPRM1, OPTN, ORAI1, OS9, OSR1, OSR2, OSTM1, OTC, OTP, OTUD7B, OTULIN, OTX1, OTX2, OVOL1, OVOL2, OXCT1, OXR1, OXSR1, OXT, P2RY4, P4HA1, PADI4, PAFAH1B1,
PAK1IP1, PAK2, PAK4, PALB2, PALLD, PAM, PAN2, PANK2, PAPSS2, PARD3, PARG, PARL, PARP1, PARP2, PARVA, PATZ1, PAX2, PAX3, PAX4, PAX5, PAX6, PAX7, PAX8, PAX9, PAXIP1,
PBRM1, PBX1, PBX3, PC, PCCA, PCDH10, PCGF2, PCK1, PCLO, PCMT1, PCNA, PCSK1, PCSK5, PCSK6, PCYT1A, PCYT2, PDCD1, PDCD10, PDCD1LG2, PDCD2, PDCD4, PDE2A, PDE4B, PDE4D, PDGFA,
PDGFB, PDGFC, PDGFRA, PDGFRB, PDHA1, PDIA3, PDLIM3, PDLIM5, PDLIM7, PDPK1, PDPN, PDS5A, PDS5B, PDSS2, PDX1, PDXK, PEG10, PEG3, PELI1, PELI3, PELO, PENK, PEPD, PER1, PER2,
PERP, PES1, PEX1, PEX11B, PEX13, PEX14, PEX2, PEX5, PEX7, PFAS, PFDN1, PFDN2, PFDN5, PFKFB3, PFKL, PFKM, PFN1, PGAP1, PGAP3, PGLYRP1, PGLYRP2, PGLYRP3, PGLYRP4, PGM3, PHACTR4,
PHB1, PHB2, PHC1, PHF13, PHF14, PHF2, PHF21A, PHF5A, PHGDH, PHIP, PHOX2A, PHOX2B, PI4K2A, PI4KA, PIAS1, PIAS4, PICALM, PIGA, PIGF, PIK3C2A, PIK3C3, PIK3CA, PIK3CB, PIK3CG, PIK3R1,
PIK3R4, PIKFYVE, PILRA, PILRB, PINK1, PINX1, PIP4K2B, PIP5K1A, PIP5K1C, PISD, PITPNA, PITPNB, PITRM1, PITX1, PITX2, PKD1, PKD1L1, PKD2, PKDCC, PKHD1, PKLR, PKM, PKNOX1, PKP2, PLA2G3,
PLA2G6, PLAC1, PLAGL1, PLAGL2, PLAU, PLCB1, PLCB3, PLCB4, PLCG1, PLCG2, PLCL1, PLD1, PLEC, PLEKHA1, PLG, PLK1, PLK2, PLK3, PLK4, PLOD1, PLOD3, PLP1, PLPP3, PLPPR4, PLRG1,
PLVAP, PLXNB2, PLXND1, PMAIP1, PMM2, PMP22, PMPCB, PMS2, PNN, PNO1, PNP, PNPLA2, PNPLA6, PNPLA8, PNPO, PNPT1, PODXL, POFUT1, POFUT2, POGLUT1, POLB, POLD1, POLDIP2, POLE, POLG,
POLG2, POLR1B, POLR1E, POLR2A, POLR3F, POLR3G, POMC, POMGNT1, POMT1, POMT2, PON3, POP4, POR, PORCN, POSTN, POT1, POU1F1, POU2F1, POU2F2, POU3F1, POU3F2, POU3F3, POU4F1, POU4F3, POU5F1,
PPARA, PPARD, PPARG, PPARGC1A, PPARGC1B, PPHLN1, PPIA, PPIB, PPM1B, PPM1D, PPM1F, PPM1G, PPM1K, PPME1, PPP1CB, PPP1R10, PPP1R12A, PPP1R13L, PPP1R14C, PPP1R15B, PPP1R3C, PPP1R8, PPP2CA, PPP2R1A, PPP2R5D,
PPP3CA, PPP3R1, PPP4C, PPP5C, PPRC1, PPT1, PPT2, PRC1, PRDM1, PRDM16, PRDM2, PRDM6, PRDX1, PRF1, PRICKLE1, PRKAB1, PRKACA, PRKAR1A, PRKCD, PRKCH, PRKCI, PRKCSH, PRKD1, PRKDC, PRKG1,
PRKN, PRKRA, PRMT1, PRMT3, PRMT5, PRNP, PROC, PROCR, PROKR2, PROP1, PROS1, PROX1, PROZ, PRPF19, PRPF3, PRPF31, PRPS1, PRRX1, PRSS8, PSAP, PSAT1, PSEN1, PSENEN, PSIP1, PSMC1,
PSMC3, PSMC4, PSMD4, PSMD7, PSMG1, PSPH, PTBP1, PTBP2, PTCH1, PTEN, PTF1A, PTGER4, PTGES3, PTGIR, PTGS1, PTGS2, PTH1R, PTHLH, PTK2, PTK7, PTP4A3, PTPMT1, PTPN11, PTPN12, PTPN2,
PTPN22, PTPN23, PTPN6, PTPN9, PTPRB, PTPRC, PTPRD, PTPRJ, PTPRS, PTRH2, PTS, PURA, PXN, PYGO2, QKI, RAB23, RAB5C, RAB8A, RABGEF1, RABGGTA, RAC1, RAC2, RACGAP1, RAD17, RAD21,
RAD23B, RAD50, RAD51, RAD51B, RAD51C, RAD51D, RAD54B, RAD54L, RAD54L2, RAD9A, RAD9B, RAE1, RAF1, RAG2, RAI1, RALA, RALBP1, RALGAPB, RAMP2, RANBP9, RANGAP1, RAP1A, RAP1B, RAPGEF1, RAPGEF2,
RAPSN, RARA, RARG, RARS1, RARS2, RASA1, RASA3, RASAL2, RASIP1, RASSF1, RASSF2, RASSF5, RASSF9, RAX, RB1, RB1CC1, RBBP6, RBBP8, RBL1, RBL2, RBM15, RBM19, RBM39, RBMS1, RBPJ,
RBX1, RC3H1, RC3H2, RCE1, RCOR1, RDH10, REC8, RECK, RECQL4, REG1B, REL, RELA, RELB, RELN, REN, RERE, RESP18, REST, RET, RETNLB, REV1, REV3L, RFK, RFNG, RFX1,
RFX3, RFX4, RFX6, RGMA, RGMB, RGN, RGPD1, RGS10, RGS14, RGS4, RHBDD3, RHBDF1, RHBDF2, RHCG, RHEB, RHOBTB3, RHOT1, RIC8A, RICTOR, RIF1, RIGI, RIMS1, RIMS2, RINT1, RIPK1,
RIPK3, RIPK4, RIPPLY2, RIPPLY3, RLF, RLIM, RLN1, RMI1, RMRP, RNASEH1, RNASEH2B, RNASEH2C, RND3, RNF111, RNF2, RNF31, RNF4, RNF7, RNF8, RO60, ROBO1, ROBO2, ROBO3, ROCK1, ROCK2,
ROR1, ROR2, RORA, RORC, RPA1, RPAP2, RPGRIP1L, RPIA, RPL24, RPL27A, RPL29, RPL38, RPN2, RPS19, RPS20, RPS7, RPSA, RPTOR, RRAGA, RRM2B, RRN3, RSPO2, RSPO3, RTEL1, RTF1,
RTL1, RTN4, RTTN, RUNDC1, RUNX1, RUNX1T1, RUNX2, RUNX3, RUVBL2, RXRA, RXRB, RXRG, RYBP, RYK, RYR1, RYR2, S100A4, S100A8, S100A9, S1PR1, S1PR2, S1PR3, S1PR4, SAFB, SALL1,
SALL3, SALL4, SAMD4A, SAMD9L, SAP130, SAR1B, SARM1, SATB1, SATB2, SAV1, SBDS, SBF1, SBNO2, SC5D, SCARB1, SCARB2, SCG5, SCHIP1, SCN1A, SCN1B, SCN2A, SCN3A, SCN4A, SCN5A, SCN8A,
SCN9A, SCNN1A, SCNN1B, SCNN1G, SCO1, SCO2, SCRIB, SCUBE1, SCYL1, SDC1, SDC4, SDCCAG8, SDHC, SDHD, SEC22B, SEC23A, SEC23B, SEC24B, SEC24D, SEC63, SECISBP2, SEH1L, SEL1L, SELENOK, SELENOP,
SEMA3A, SEMA3C, SEMA4C, SEMA5A, SENP1, SENP2, SENP6, SEPTIN9, SERP1, SERPINA1, SERPINA10, SERPINB1, SERPINB5, SERPINC1, SERPIND1, SERPINE1, SERPINH1, SERPINI2, SESTD1, SETD1A, SETD1B, SETD2, SETD5, SETD7, SETDB1,
SF1, SF3A1, SF3B1, SF3B2, SFN, SFPQ, SFTPA1, SFTPB, SFTPC, SGCD, SGCG, SGMS1, SGO1, SGPL1, SGPP1, SGSH, SH2B1, SH2D3C, SH3BP2, SH3PXD2B, SHANK2, SHANK3, SHB, SHC1, SHH,
SHISA2, SHOC2, SHOX2, SHROOM3, SIAH1, SIK3, SIL1, SIM1, SIM2, SIN3A, SIN3B, SIRT1, SIRT2, SIRT6, SIRT7, SIX1, SIX2, SIX3, SKI, SKIC2, SKIL, SKOR2, SLAMF6, SLC11A2, SLC12A1,
SLC12A2, SLC12A5, SLC16A1, SLC17A5, SLC17A6, SLC17A7, SLC18A2, SLC18A3, SLC19A1, SLC19A2, SLC19A3, SLC1A2, SLC20A1, SLC22A4, SLC22A5, SLC23A1, SLC23A2, SLC25A12, SLC25A19, SLC25A20, SLC25A26, SLC25A37, SLC26A2, SLC26A3, SLC27A4,
SLC29A3, SLC2A1, SLC2A2, SLC2A3, SLC2A4, SLC2A8, SLC2A9, SLC30A1, SLC30A4, SLC30A5, SLC31A1, SLC32A1, SLC34A1, SLC34A2, SLC35A1, SLC35C1, SLC35D1, SLC37A4, SLC39A4, SLC3A2, SLC40A1, SLC4A1, SLC4A10, SLC4A2, SLC4A4,
SLC4A7, SLC52A3, SLC5A1, SLC5A3, SLC5A6, SLC5A7, SLC6A11, SLC6A3, SLC6A4, SLC6A5, SLC6A9, SLC7A1, SLC7A10, SLC7A5, SLC7A7, SLC8A1, SLC9A1, SLCO1B3, SLCO2A1, SLIRP, SLIT2, SLIT3, SLITRK1, SLPI, SLX4,
SMAD1, SMAD2, SMAD3, SMAD4, SMAD5, SMAD6, SMAD7, SMARCA4, SMARCA5, SMARCAD1, SMARCAL1, SMARCB1, SMARCC1, SMARCC2, SMARCE1, SMC3, SMCHD1, SMG1, SMG6, SMN1, SMO, SMOC1, SMPD1, SMPD3, SMTN,
SMYD1, SNAI1, SNAI2, SNAP23, SNAP25, SNAP29, SNAPC4, SNAPIN, SNF8, SNIP1, SNRNP200, SNRPN, SNX13, SNX27, SNX5, SOCS1, SOCS3, SOCS7, SOD1, SOD2, SOD3, SOS1, SOSTDC1, SOX1, SOX10,
SOX11, SOX17, SOX18, SOX2, SOX3, SOX4, SOX5, SOX6, SOX7, SOX9, SP1, SP2, SP3, SP4, SP6, SP7, SP8, SPAG6, SPDEF, SPEF2, SPEG, SPEN, SPHK1, SPI1, SPIC,
SPIN1, SPINK1, SPINK5, SPINT1, SPINT2, SPNS1, SPO11, SPOP, SPOUT1, SPP1, SPR, SPRY1, SPRY2, SPRY4, SPTA1, SPTAN1, SPTB, SPTBN1, SPTBN4, SPTLC1, SPTLC2, SQLE, SQSTM1, SRC, SRD5A3,
SREBF1, SREBF2, SRF, SRGAP2, SRGAP3, SRRT, SRSF1, SRSF10, SRSF2, SRSF3, SRSF7, SRXN1, SS18, SS18L1, SSB, SSBP1, SSBP2, SSBP3, SSR1, SSR3, SSRP1, ST14, STAC3, STAG1, STAM,
STAMBP, STAR, STAT1, STAT2, STAT3, STAT4, STIL, STIM1, STIM2, STING1, STIP1, STK11, STK36, STK40, STRAP, STRBP, STUB1, STX1A, STX1B, STX4, STXBP1, STXBP2, STXBP3, STXBP5, SUCLA2,
SUCO, SUDS3, SUFU, SULF1, SULF2, SUMF1, SUMO1, SUPT3H, SUPT7L, SUPV3L1, SURF1, SUZ12, SV2A, SYF2, SYK, SYMPK, SYNE1, SYNGAP1, SYNJ1, SYT1, SYT2, SYT5, SYVN1, SZT2, TAB1,
TAB2, TACC3, TADA3, TAF10, TAF4, TAF4B, TAF6, TAF7, TAF8, TAL1, TAL2, TANC2, TANK, TAP1, TAPT1, TARBP2, TARDBP, TASP1, TAX1BP1, TBC1D14, TBC1D4, TBCE, TBK1, TBP, TBR1,
TBX1, TBX10, TBX15, TBX18, TBX2, TBX20, TBX22, TBX3, TBX4, TBX5, TBX6, TBXT, TCEA1, TCF12, TCF15, TCF21, TCF3, TCF4, TCF7L1, TCF7L2, TCIRG1, TCOF1, TCTN1, TDG, TEAD1,
TEAD2, TEAD4, TEK, TELO2, TENM3, TENM4, TERC, TERF1, TERF2, TERF2IP, TERT, TET1, TET2, TF, TFAM, TFAP2A, TFAP2B, TFAP2C, TFAP4, TFB1M, TFCP2L1, TFDP1, TFEB, TFPI, TFRC,
TGFB1, TGFB2, TGFB3, TGFBI, TGFBR1, TGFBR2, TGFBR3, TGIF1, TGM1, TGM2, TGS1, TH, THAP11, THBD, THBS1, THBS2, THOC1, THOC5, THRA, THRB, TIA1, TIAL1, TICAM1, TIE1, TIGAR,
TIMELESS, TIMM23, TIMMDC1, TIMP1, TIMP3, TIMP4, TINF2, TIPARP, TIPE2, TIRAP, TJP2, TK1, TK2, TKT, TLE3, TLE5, TLL1, TLN1, TLR2, TLR3, TLR4, TLX2, TLX3, TMED10, TMED2,
TMEFF2, TMEM100, TMEM107, TMEM14C, TMEM161B, TMEM231, TMEM38B, TMEM67, TMEM98, TMOD1, TMOD3, TMPRSS6, TMSB4X, TMTC3, TNF, TNFAIP3, TNFRSF10A, TNFRSF11A, TNFRSF11B, TNFRSF13B, TNFRSF14, TNFRSF1A, TNFSF10, TNFSF11, TNIP1,
TNKS2, TNNI3, TNNT2, TNNT3, TNPO3, TNRC6A, TNS2, TNS3, TNXB, TOMM5, TOP1, TOP2B, TOP3A, TOP3B, TOPBP1, TOR1A, TOR1AIP1, TP53, TP53BP1, TP53BP2, TP53INP1, TP63, TP73, TPBG, TPH2,
TPI1, TPM1, TPM3, TPMT, TPO, TPP1, TPP2, TPT1, TPX2, TRA2B, TRAF2, TRAF3, TRAF3IP2, TRAF4, TRAF6, TRAFD1, TRAIP, TRAK1, TREX1, TRIB2, TRIM21, TRIM27, TRIM28, TRIM33, TRIM45,
TRIM54, TRIM71, TRIO, TRIOBP, TRIP11, TRIP12, TRIP13, TRO, TRPC3, TRPC4AP, TRPM2, TRPM6, TRPM7, TRPS1, TRPV2, TRRAP, TRUB2, TSC1, TSC2, TSFM, TSG101, TSHR, TSHZ1, TSHZ2, TSHZ3,
TSIX, TSLP, TTBK2, TTC7A, TTC8, TTL, TTN, TTYH1, TUBB2B, TUBB3, TUBG1, TULP3, TUSC2, TUT4, TWIST1, TWIST2, TWNK, TWSG1, TXN, TXN2, TXNIP, TXNRD1, TXNRD2, TYK2, TYR,
TYRP1, UBA2, UBA3, UBA5, UBA6, UBAP1, UBC, UBE2A, UBE2I, UBE2L3, UBE2N, UBE2Q1, UBE3A, UBE3B, UBE4B, UBP1, UBR2, UBR3, UBR4, UBR5, UCHL1, UCHL5, UCP2, UFL1, UGCG,
UGDH, UGT8, UHRF1, UIMC1, ULK4, UNC13A, UNC45B, UNC5B, UNC5C, UNC79, UNC93B1, UNCX, UNG, UOX, UPF1, UPF2, UPK2, UQCRFS1, UROD, UROS, USE1, USF2, USO1, USP1, USP14,
USP16, USP18, USP21, USP22, USP5, USP7, USP8, UTF1, UTRN, UXS1, VAC14, VAMP1, VAMP2, VAMP8, VANGL2, VASN, VAV1, VAX1, VCAM1, VCAN, VCL, VCP, VDAC1, VDR, VEGFA,
VEGFC, VEZF1, VEZT, VGF, VHL, VIM, VIP, VIPR1, VIRMA, VKORC1, VPS13D, VPS18, VPS26A, VPS33B, VPS35, VPS41, VPS51, VPS52, VPS53, VPS54, VPS72, VSIG4, VSX2, VTCN1, VTI1B,
WAPL, WASF1, WASF2, WASHC1, WASL, WDPCP, WDR1, WDR19, WDR3, WDR35, WDR36, WDR48, WDR55, WDR77, WDR83, WDTC1, WEE1, WFS1, WIF1, WLS, WNK1, WNT1, WNT11, WNT2, WNT3,
WNT3A, WNT4, WNT5A, WNT7A, WNT7B, WNT9A, WNT9B, WRN, WT1, WTAP, WWOX, WWTR1, XAB2, XBP1, XDH, XIAP, XIRP2, XIST, XPA, XPNPEP1, XRCC1, XRCC2, XRCC4, XRCC5, XYLT1,
YAP1, YBX1, YIPF6, YWHAE, YWHAQ, YY1, ZBTB17, ZBTB18, ZBTB20, ZBTB7A, ZC3H12A, ZC3HC1, ZDHHC13, ZEB1, ZEB2, ZFAND5, ZFAT, ZFHX3, ZFP36, ZFP36L1, ZFP36L2, ZFP42, ZFP57, ZFPM1, ZFPM2,
ZFR, ZFX, ZIC1, ZIC2, ZIC3, ZIC4, ZIC5, ZMIZ1, ZMPSTE24, ZNF148, ZNF24, ZNF274, ZNF281, ZNF335, ZNF385A, ZNF394, ZNF423, ZNF48, ZNF830, ZNRF3, ZPR1, ZRANB2, ZZZ3
